Disease: osteoblastoma
Species: Mus musculus
Database: Alliance of Genome Resources disease annotations
Description: A bone benign neoplasm of the bone that is characterized by clinical and histological similarity to osteoid osteomas.
Identifier: DOID:0060098
Synonyms: giant osteoid osteoma; giant osteoid osteomas; osteoblastomas
Parent terms: is a bone benign neoplasm; is a Bone Tissue Neoplasms
Evidence codes: IEA electronic annotation

Associated genes (7):
- Tubal3 (tubulin, alpha-like 3): implicated via orthology, IEA based on TUB3 (Sce)
- Tuba3a (tubulin, alpha 3A): implicated via orthology, IEA based on TUB3 (Sce)
- Tuba1c (tubulin, alpha 1C): implicated via orthology, IEA based on TUB3 (Sce)
- Tuba1a (tubulin, alpha 1A): implicated via orthology, IEA based on TUB3 (Sce)
- Tuba4a (tubulin, alpha 4A): implicated via orthology, IEA based on TUB3 (Sce)
- Tuba3b (tubulin, alpha 3B): implicated via orthology, IEA based on TUB3 (Sce)
- Tuba1b (tubulin, alpha 1B): implicated via orthology, IEA based on TUB3 (Sce)
